growth plate cartilage chondrocyte differentiation
Macaca mulatta, Gene Ontology annotations

The process in which a chondroblast acquires specialized structural and/or functional features of a chondrocyte that will contribute to the growth of a bone. A chondrocyte is a polymorphic cell that forms cartilage.

Identifier: GO:0003418
Parent terms: is a chondrocyte differentiation involved in endochondral bone morphogenesis; part of growth plate cartilage development
Child terms with annotated genes: growth plate cartilage chondrocyte development (2)
Aspect: biological process
Evidence codes: IEA electronic annotation

Genes annotated directly (2):
- ATF2 (activating transcription factor 2): involved in, IEA
- NPPC (natriuretic peptide C): involved in, IEA

Further genes annotated to more specific terms (2):
- SOX9 (SRY-box transcription factor 9)
- RARG (retinoic acid receptor gamma)
